autosomal recessive intellectual developmental disorder 74
Mus musculus, Alliance of Genome Resources disease annotations

An autosomal recessive intellectual developmental disorder that is characterized by intellectual impairment, macrocephaly, and dysmorphic features and that has material basis in homozygous mutation in the APC2 gene on chromosome 19p13.3 Epilepsy with eyelid myoclonus has also been reported.

Identifier: DOID:0081218
Synonyms: MRT74; SOTOS3; Sotos syndrome 3
Parent terms: is a autosomal recessive intellectual developmental disorder
Evidence codes: IEA electronic annotation

Associated genes (1):
- Apc2 (APC regulator of WNT signaling pathway 2): implicated via orthology, IEA based on APC2 (Hsa)
